Organism: Homo sapiens
Source: DisGeNET, all sources
Class: Mental or Behavioral Dysfunction

Score 0.3 or more (2):
- DRD4 (dopamine receptor D4)
- SLC6A3 (solute carrier family 6 member 3)

Score below 0.1, mostly text-mined (31):
- CD44 (CD44 molecule (IN blood group))
- PROM1 (prominin 1)
- CD24 (CD24 molecule)
- ADAM10 (ADAM metallopeptidase domain 10)
- ADRA2A (adrenoceptor alpha 2A)
- ALDH1A1 (aldehyde dehydrogenase 1 family member A1)
- ATP7B (ATPase copper transporting beta)
- BLM (BLM RecQ like helicase)
- BRCA1 (BRCA1 DNA repair associated)
- ECT2 (epithelial cell transforming 2)
- ENO2 (enolase 2)
- EZH2 (enhancer of zeste 2 polycomb repressive complex 2 subunit)
- F10 (coagulation factor X)
- HSPD1 (heat shock protein family D (Hsp60) member 1)
- INS (insulin)
- KCNE1 (potassium voltage-gated channel subfamily E regulatory subunit 1)
- NFATC2 (nuclear factor of activated T cells 2)
- NOS2 (nitric oxide synthase 2)
- PPARG (peroxisome proliferator activated receptor gamma)
- PRKCI (protein kinase C iota)
- MAP2K7 (mitogen-activated protein kinase kinase 7)
- SIX1 (SIX homeobox 1)
- STAT3 (signal transducer and activator of transcription 3)
- VIM (vimentin)
- BECN1 (beclin 1)
- SQSTM1 (sequestosome 1)
- HCN4 (hyperpolarization activated cyclic nucleotide gated potassium channel 4)
- GNA13 (G protein subunit alpha 13)
- HRH3 (histamine receptor H3)
- PNKD (PNKD metallo-beta-lactamase domain containing)
- TPH2 (tryptophan hydroxylase 2)

Disease: Tic disorder
UMLS: C0040188
